Organism: Homo sapiens
Source: ChEA3 tissue library, prostate
Content: genes co-expressed with the factor in samples of this tissue

Co-expressed genes (299):
HIVEP2, KDM7A, MTUS1, ZSWIM6, GAREM1, SYNJ2, C3orf52, ADAD1P2, AIG1P1, LRRC4, ANKRD36C, NIPBL, BIRC3, JTBP1, TAB2, RAPGEF2, LYST, CEACAM1, BACH2, ETV6, OTUD4, SLC9C1, ARHGAP21, RPL7P25, CYLD,
LMO7, ITGB8, ATXN7, MAPK6P3, MYO5C, MED13, RP11-640B6.1, EP300, USP53, SYF2P2, DICER1, RP11-247I13.6, ITGA2, ARHGAP26, SESTD1, CHD7, CNOT4, MYO5B, KMT2A, XRN1, TCP11L2, SH3D19, FABP5P5, RPS2P44, MAST4,
BACH1, AC016549.1, SH3BP4, RESF1, ADAMTS9, BRAF, MACC1, KLF3, ARID5B, RPL36AP33, CTNND1, SERTAD2, ELF1, PDE4B, AGO2, TPM4, SLK, TNFRSF21, RPS3P2, ZNF407, IL7, NCOA6, DST, MTRNR2L8, BACE2,
LIPM, ZNF292, NFAT5, MTRNR2L6, OR2A7, OR2A3P, FAT1, RP3-389A20.5, GCLM, RP11-689E3.2, ATP5MFP6, FNIP1, RNF169, NOP56P3, CREB5, PRRC2C, ZBTB21, RP11-214K3.5, RP5-1100E15.4, EXPH5, RP11-385D13.1, ALDH1A3, SETX, RP11-1113L8.6, RASAL2,
BRWD3, INO80D, SLC7A2, DOCK5, PRR14L, AGKP1, ROCK2, SAT1, RSL24D1P8, ARAP2, FHIP1A, HMOX1, SOD2, SMCO2, LHFPL2, GCNT3, CLIC6, KIAA1217, SMG1, SCAF8, ADGRF1, UTY, SLMAP, NXPE2, TNFAIP3,
SGMS2, AFF1, SPINT5P, DOCK9, DYRK1A, IL6ST, CHD2, NDUFS5P1, ITSN2, TET2, NAV3, RP11-624D20.1, LATS1, RASGRP3, SPEN, KMT2E, NPAS2, COG5, PSMA2P2, RC3H1, MAP3K1, AFF4, KMT2C, AC068491.3, PLAGL1,
FKBP1AP2, LRRFIP1, FBXW10B, HSPD1P21, EDN1, PDZD8, CAB39, RP11-392A14.9, ZHX2, N4BP1, RP11-792A8.3, VMP1, RFFL, ARL14, KRT12, SIAH1, CYP3A5, GLIS3, EGR1, CLIP1, SGPP2, RAET1L, AC013444.1, USP31, SETD2,
NCOA3, MAML2, GK, ZNF430, TCF20, OFD1, GCSAM, NFKB1, TRAF1, CEP350, RP11-697G4.4, SLC14A1, NF1, KLF6, CRYBG1, WARS1P1, KLF3P1, PCF11, NFIL3, KAT6A, ATP8B1, VNN1, RGPD6, NRIP1, APC,
DENND4A, TGIF1, ARHGAP42, FOXO1, SERPINE3, PTPN13, ZSCAN12P1, WWC1, PELI2, LCN2, GALNT5, ZNF460, SRGAP1, RNF213, STAM2, ELF2, NFKBIZ, NDUFB4P11, CCL2, USP34, PAPOLG, PPP4R4, RPS6KA3, ERN1, RP11-123N4.4,
FBXO32, SERPINB4, SMAD3, TRIO, RGS17P1, PRKCE, AHR, CCDC6, PSME4, NAV2, MYO1B, RP11-170L3.4, PHB1P2, CLCF1, HIVEP3, CLEC2D, TRIP12, ATAD2B, GOLGB1, PATJ, RAB3IP, LRRFIP2, GCNT7, AMELX, FAM120B,
RP11-530N7.2, CCNYL1, BRD10, PSTPIP2, ALOXE3, AUTS2, NAMPT, SCAF4, RAB11FIP1P1, MACF1, FNIP2, TMF1, CTD-2370N5.3, KDM4C, PELI1, IKZF2, RASEF, SPIDR, SNX9, CD55, SOS1, RASA2, EIF1P1, PTPN3, BCL6,
RARRES1, MED14, REL, PHF3, ZNF507, LARP1B, MED13L, NLGN4Y, SLC20A2, ASH1L, CEP95, RNF144B, ZFC3H1, RP1-34B20.19, LMTK2, FRMD4B, DMTF1, MLLT10, RUFY3, MORC3, RP11-473O4.1, MXD1, RNF103, RP11-62J1.3

Transcription factor: HIVEP1 (HIVEP zinc finger 1)
